Organism: Homo sapiens
Source: GeneSigDB
Tissue: Stem Cell
Study organism: Human
Platform: affy_U133Plus2
Source paper: PMID 18510698, Table31

Genes (34):
MMRN1 EPDR1 VWF SSX2IP TSPAN2 DPY19L1 SELP ACTN1 CDHR1 ITGB2 EMILIN1 ITGA6 CD93 ARHGAP6 GP9 GP5 DCBLD2 ADAM10 CD36 GP1BA CD44 EFCAB13 ESAM ATP2C1 MTSS1
NID1 DOK6 CD84 CYTIP ZYX ARHGDIA CD9 ITGA2 THBS1

Signature: StemCell_Lim08_35genes
Table 3 Genes associated with cell adhesion
